Organism: Sus scrofa
Source: Gene Ontology annotations
Aspect: molecular function
Evidence codes: IBA biological aspect of ancestor; IEA electronic annotation

Genes annotated directly (3):
- ITGA2 (integrin subunit alpha 2): enables, IEA
- OSCAR: enables, IBA; IEA
- ITGA11 (integrin subunit alpha 11): enables, IEA

Further genes annotated to more specific terms (2):
DDR1 DDR2

GO term: collagen receptor activity
Combining with a collagen and transmitting the signal from one side of the membrane to the other to initiate a change in cell activity.
Identifier: GO:0038064
Synonyms: transmembrane collagen receptor activity
Parent terms: is a transmembrane signaling receptor activity
Child terms with annotated genes: protein tyrosine kinase collagen receptor activity (2)
